Organism: Rattus norvegicus
Source: Gene Ontology annotations
Aspect: molecular function
Evidence codes: IBA biological aspect of ancestor; IEA electronic annotation; ISO sequence orthology; ISS sequence or structural similarity

Genes annotated directly (2):
- Ak3: enables, IEA; ISS; IBA; ISO
- Ak4: enables, ISO

Shown not to apply (1):
- Ak4 : enables, ISO

GO term: nucleoside triphosphate adenylate kinase activity
Catalysis of the reaction: nucleoside triphosphate + AMP = nucleoside diphosphate + ADP.
Identifier: GO:0046899
Synonyms: nucleoside triphosphate-adenosine monophosphate transphosphorylase activity; nucleoside-triphosphate-adenylate kinase activity
Parent terms: is a phosphotransferase activity, phosphate group as acceptor; is a nucleobase-containing compound kinase activity
